# enzyme activator activity (GO:0008047)

Organism: Rattus norvegicus
Source: miEAA, GO Annotations indirect mature

microRNAs (9):
- rno-miR-350
- rno-miR-9a-5p
- rno-miR-34a-5p
- rno-miR-93-5p
- rno-miR-7a-5p
- rno-miR-138-5p
- rno-miR-140-5p
- rno-miR-7b
- rno-miR-200a-3p
